Organism: Homo sapiens
Source: Enrichr library ENCODE TF ChIP-seq 2015 (part 2 of 2)
Set type: target genes near binding peaks of a transcription factor in ChIP experiments
Resource: http://genome.ucsc.edu/ENCODE/downloads.html

Genes, continued:
MIR365A, MIR3662, MIR3667HG, MIR3675, MIR3676, MIR3687, MIR3917, MIR3928, MIR3939, MIR4437, MIR4453, MIR4461, MIR4485, MIR4505, MIR4515, MIR4519, MIR4526, MIR4638, MIR4645, MIR4646, MIR4647, MIR4651, MIR4710, MIR4736, MIR4738,
MIR4741, MIR4750, MIR4757, MIR611, MIR639, MIR663A, MIR663B, MIR941-1, MIR941-2, MIR941-3, MIR941-4, MIS18BP1, MITD1, MKLN1, MKNK2, MKRN1, MKRN2, MKRN3, MLEC, MLF2, MLKL, MLLT11, MLST8, MMAA, MMADHC,
MMP7, MMRN2, MMS22L, MMUT, MNAT1, MNDA, MNS1, MNX1, MOAP1, MOB3A, MOB3B, MOCS2, MOCS3, MOK, MON1B, MON2, MOSPD3, MPDU1, MPHOSPH10, MPI, MPST, MPV17, MPZL1, MREG, MRGPRG,
MRGPRG-AS1, MRM2, MRM3, MRNIP, MROCKI, MROH8, MRPL12, MRPL14, MRPL2, MRPL20, MRPL21, MRPL22, MRPL27, MRPL30, MRPL33, MRPL34, MRPL37, MRPL38, MRPL39, MRPL40, MRPL44, MRPL45, MRPL45P2, MRPL46, MRPL49,
MRPL50, MRPL52, MRPL55, MRPL58, MRPS11, MRPS12, MRPS14, MRPS15, MRPS16, MRPS17, MRPS2, MRPS21, MRPS23, MRPS24, MRPS25, MRPS26, MRPS27, MRPS31, MRPS7, MRTO4, MSANTD4, MSC, MSH2, MSRB2, MTCH1,
MTCH2, MTERF1, MTERF3, MTERF4, MTF1, MTF2, MTFR1L, MTG2, MTHFD2, MTHFR, MTHFSD, MTIF2, MTMR12, MTMR14, MTMR6, MTMR9, MTPAP, MTPN, MTR, MTREX, MTRNR2L1, MTRNR2L10, MTRNR2L2, MTRNR2L3, MTRNR2L6,
MTRNR2L8, MTRR, MUC1, MUC13, MUS81, MVD, MXI1, MYB, MYBL2, MYBPC2, MYCBP, MYEOV, MYG1, MYL12A, MYL12B, MYL4, MYO1G, MYO5B, MYO9A, MYO9B, MZB1, MZT1, N4BP2, N4BP2L2, NAA20,
NAA35, NAA60, NABP2, NACC2, NADK, NADK2, NAF1, NAGA, NAGPA, NANP, NAPA, NAPG, NARF, NARS1, NARS2, NAT10, NAT14, NAT9, NAXD, NBEAL2, NBPF10, NBPF11, NBPF15, NBPF9, NCAPD3,
NCBP1, NCBP2, NCBP3, NCEH1, NCF1, NCF1B, NCF1C, NCK1, NCKAP1L, NCOA3, NCOA5, NCOA7, NCOR1, NCSTN, NDC80, NDE1, NDST2, NDUFA1, NDUFA10, NDUFA11, NDUFA12, NDUFA13, NDUFA2, NDUFA6, NDUFA7,
NDUFA9, NDUFAF1, NDUFAF4, NDUFAF6, NDUFAF7, NDUFB1, NDUFB10, NDUFB2, NDUFB3, NDUFB4, NDUFB5, NDUFB6, NDUFB7, NDUFB8, NDUFS3, NDUFS4, NDUFS5, NDUFS7, NDUFV1, NDUFV2, NDUFV3, NEAT1, NECAP1, NECAP2, NEDD4,
NEDD9, NEIL2, NEK1, NEK3, NEK6, NEK7, NEK8, NEK9, NELFA, NEMP2, NEURL2, NEURL3, NF1, NFATC4, NFE2, NFE2L2, NFKB1, NFKBIA, NFKBIB, NFKBID, NFKBIE, NFKBIZ, NFX1, NFXL1, NFYB,
NGDN, NGLY1, NGRN, NHLRC2, NHLRC3, NHP2, NIBAN1, NIBAN3, NIPA1, NIPA2, NIPAL3, NIPBL, NKAP, NKAPD1, NKAPP1, NKIRAS1, NKIRAS2, NLE1, NLRP1, NMD3, NME1, NME1-NME2, NMI, NMNAT1, NMT1,
NOA1, NOB1, NOC3L, NOC4L, NOCT, NOL10, NOL11, NOL6, NOL7, NOL8, NOL9, NOLC1, NOM1, NOP10, NOP2, NOP53, NOP56, NOP58, NOSIP, NOTCH2, NOTCH2NLA, NPHP4, NPIPB3, NPLOC4, NPM3,
NPRL2, NR1H2, NR2C1, NR3C1, NR4A3, NR6A1, NRARP, NRBF2, NRBP1, NRDC, NRF1, NRG2, NRROS, NSMCE1, NSMCE2, NSMCE4A, NSUN3, NSUN5, NSUN5P1, NSUN5P2, NSUN6, NT5C, NT5E, NTHL1, NUBPL,
NUCB1, NUCLEOLIN, NUDCD2, NUDCD3, NUDT1, NUDT16, NUDT16L1, NUDT17, NUDT5, NUDT6, NUDT9, NUF2, NUFIP1, NUGGC, NUP133, NUP153, NUP188, NUP214, NUP43, NUP54, NUP58, NUP62, NUP62CL, NUP93, NUP98,
NXF1, NXT1, OAF, OAS2, OAT, OAZ1, OBI1, OCEL1, OCIAD2, ODC1, ODF2, ODR4, OFD1, OGA, OGDHL, OGFOD3, OGFRL1, OGG1, OGT, OLA1, OR2L13, OR2T2, OR2T35, OR4F16, OR4F21,
OR4F29, OR4F3, OR51B5, ORAI3, ORC3, ORMDL3, OS9, OSBP, OSCP1, OSER1, OSGEP, OSGIN1, OST4, OSTC, OSTM1, OTUB2, OTUD3, OTUD4, OTUD5, OVCA2, OXLD1, OXNAD1, OXR1, OXSM, P2RX1,
P2RY10, P2RY11, P2RY8, P3H1, P4HTM, PA2G4, PABIR3, PABPC1, PABPC4, PACRGL, PAF1, PAFAH1B1, PAFAH1B2, PAFAH1B3, PAFAH2, PAGR1, PAICS, PAIP2, PALB2, PALS1, PALS2, PAM, PAN2, PANK3, PAPOLG,
PAQR3, PARK7, PARL, PARP1, PARP10, PARP8, PARP9, PARPBP, PARS2, PAXBP1-AS1, PAXIP1, PBLD, PBRM1, PBX4, PCBD1, PCCA, PCED1A, PCGF6, PCID2, PCLAF, PCMTD1, PCNT, PCNX1, PCNX4, PCSK4,
PCSK9, PDCD11, PDCD2, PDCD4, PDCD5, PDCL, PDCL3, PDE4DIP, PDHA1, PDIA3, PDIK1L, PDK3, PDLIM1, PDLIM2, PDPR, PDRG1, PDS5A, PDS5B, PDSS2, PDXDC1, PDXDC2P, PDXK, PDZD11, PEAK3, PEDS1,
PEDS1-UBE2V1, PER2, PET100, PET117, PEX1, PEX10, PEX3, PEX39, PEX5L, PFDN4, PFKM, PFN1P2, PGAP2, PGAP3, PGBD4, PGD, PGK1, PGM1, PHACTR4, PHAX, PHETA1, PHF20, PHF21A, PHF6, PHKB,
PHLDA1, PHOSPHO1, PHOSPHO2, PHOSPHO2-KLHL23, PHRF1, PHYH, PI4K2B, PI4KA, PIAS1, PIAS3, PIERCE1, PIF1, PIGC, PIGG, PIGK, PIGL, PIGM, PIGP, PIGU, PIGY, PIH1D1, PIH1D2, PIK3IP1, PIK3R3, PIK3R6,
PIKFYVE, PILRB, PIM2, PIM3, PIMREG, PIP4K2B, PIP4K2C, PIP5K1A, PITPNA, PITPNC1, PITRM1, PITX1, PJA1, PJA2, PKD1P1, PKD2, PKD2L2, PKIA, PKIB, PKLR, PKN3, PKNOX1, PLA2G15, PLA2G6, PLAA,
PLAAT4, PLAC8, PLBD2, PLCXD1, PLD3, PLD6, PLEK, PLEKHA2, PLEKHA8, PLEKHF2, PLEKHG2, PLEKHM1P1, PLEKHM3, PLEKHO1, PLK2, PLK3, PLK4, PLPP5, PLRG1, PLXNA3, PLXNB2, PLXNC1, PMM1, PMM2, PMPCA,
PMPCB, PMS1, PMS2, PMS2P2, PMS2P5, PMVK, PNKP, PNN, PNO1, PNP, PNPLA6, PNPO, PNPT1, PNRC1, POC1A, POC1B, POC1B-GALNT4, POC5, POFUT1, POFUT2, POFUT3, POFUT4, POGLUT2, POLD2, POLDIP3,
POLE4, POLG, POLH, POLK, POLR1A, POLR1B, POLR1C, POLR1E, POLR1F, POLR1G, POLR1H, POLR2A, POLR2B, POLR2D, POLR2F, POLR2H, POLR2J, POLR2J2, POLR2J3, POLR2J4, POLR2K, POLR2L, POLR3C, POLR3D, POLR3F,
POLR3GL, POLR3K, POM121, POM121L10P, POM121L1P, POM121L4P, POM121L9P, POMK, POMP, POMZP3, PON2, POP5, POP7, POR, POT1, PPA1, PPA2, PPAT, PPCDC, PPCS, PPDPF, PPFIA3, PPIA, PPIAL4D, PPIAL4E,
PPIAL4F, PPIB, PPID, PPIE, PPIF, PPIG, PPIH, PPIL1, PPIL4, PPIL6, PPM1B, PPM1D, PPM1K, PPM1L, PPME1, PPP1CC, PPP1R12A, PPP1R13L, PPP1R15A, PPP1R15B, PPP1R21, PPP1R3E, PPP1R8, PPP1R9B, PPP2CA,
PPP2CB, PPP2R1A, PPP2R3C, PPP2R5D, PPP2R5E, PPP4R3B, PPP6C, PQBP1, PRAME, PRCP, PRDM10, PRDM10-DT, PRDX2, PRDX3, PRELID2, PRELID3A, PRH1-PRR4, PRIM2, PRIMPOL, PRKAB1, PRKAB2, PRKAG1, PRKAR2A, PRKCE, PRKCI,
PRKCSH, PRKDC, PRKN, PRKRA, PRKRIP1, PRMT1, PRMT6, PRMT7, PRMT9, PRORSD1P, PROSER1, PRPF3, PRPF38B, PRPF4, PRPF40A, PRPF6, PRPS1, PRPSAP1, PRR14L, PRR19, PRRC2C, PRRT1, PRUNE1, PSAP, PSD4,
PSEN1, PSIP1, PSMA2, PSMA3, PSMA3-AS1, PSMA4, PSMA5, PSMA6, PSMA7, PSMB10, PSMB3, PSMB6, PSMC1, PSMC2, PSMC3, PSMC4, PSMC5, PSMD11, PSMD13, PSMD3, PSMD4, PSMD5, PSMD6, PSMD8, PSMD9,
PSPC1, PSPH, PTCD1, PTCD2, PTCD3, PTDSS1, PTDSS2, PTEN, PTGER3, PTGES3, PTGIR, PTOV1, PTP4A2, PTPN1, PTPN22, PTPN23, PTPN4, PTPRC, PTPRG, PTRH1, PTRH2, PTTG1, PTTG1IP, PUF60, PUM1,
PURA, PURG, PURPL, PUS1, PUS3, PVRIG, PXK, PXT1, PYGO2, QARS, QPCTL, QPRT, QTMAN, R3HCC1, R3HCC1L, RAB11A, RAB11FIP1, RAB14, RAB1B, RAB23, RAB27A, RAB28, RAB30, RAB33A, RAB33B,
RAB39A, RAB39B, RAB3A, RAB3GAP2, RAB8A, RABAC1, RABEP1, RABEPK, RABGEF1, RABGGTA, RABGGTB, RAD18, RAD23A, RAD50, RAD51AP1, RAD51AP2, RAD51C, RAD51D, RAD54L, RAD9A, RAD9B, RADX, RAF1, RALA, RALY,
RANBP2, RANBP3, RANBP6, RANBP9, RANGRF, RAP2B, RARS1, RARS2, RASA1, RASA4, RASA4CP, RASGRP1, RASGRP4, RASSF1, RASSF5, RAVER1, RB1, RBAK, RBAK-RBAKDN, RBBP6, RBBP8, RBL2, RBM12, RBM14, RBM14-RBM4,
RBM22, RBM23, RBM28, RBM33, RBM34, RBM4, RBM43, RBM45, RBM48, RBM5, RBM6, RBM7, RBM8A, RBMX, RBP5, RBSN, RBX1, RC3H2, RCC1, RCC1L, RCE1, RCHY1, RCL1, RCN2, RCOR1,
RDH13, RECQL5, REEP4, REEP5, REL-DT, RELCH, RELT, REPIN1, RER1, RERE, RERG, RETSAT, REXO1L1P, REXO1L2P, RFC1, RFC2, RFC3, RFK, RFPL4B, RFTN1, RFX3, RFX5, RGCC, RGL1, RGL2,
RGPD5, RGPD6, RGPD8, RGS1, RGS10, RGS14, RGS16, RGS2, RGS9BP, RHBDD1, RHBDD3, RHEBL1, RHEX, RHOB, RHOBTB3, RHOF, RHOH, RHOT2, RHOV, RHPN1-AS1, RIBC1, RIDA, RIF1, RILPL2, RIMOC1,
RINT1, RIOK1, RIOX1, RIPK2, RIPK3, RITA1, RLF, RLIM, RMND1, RMND5A, RMND5B, RMP64, RMRP, RNASE6, RNASEK, RNASEK-C17orf49, RND1, RNF10, RNF103, RNF103-CHMP3, RNF11, RNF113A, RNF114, RNF122, RNF126,
RNF138, RNF141, RNF144B, RNF146, RNF149, RNF166, RNF185, RNF207, RNF216, RNF216P1, RNF25, RNF32, RNF32-DT, RNF4, RNF41, RNF43, RNF44, RNF7, RNF8, RNFT2, RNMT, RNPC3, RNPS1, RNU11, RNU12,
RNU4ATAC, ROMO1, RPA2, RPAIN, RPAP2, RPF1, RPF2, RPGR, RPL10, RPL10A, RPL11, RPL12, RPL13, RPL17, RPL17-C18orf32, RPL18A, RPL19, RPL22, RPL22L1, RPL23, RPL23A, RPL23AP53, RPL24, RPL26, RPL26L1,
RPL27, RPL28, RPL29, RPL30, RPL31, RPL32, RPL34, RPL35, RPL35A, RPL36, RPL36A, RPL36A-HNRNPH2, RPL37A, RPL38, RPL39L, RPL4, RPL7, RPL7A, RPL9, RPLP0, RPN1, RPN2, RPP14, RPP30, RPP38,
RPP38-DT, RPP40, RPRD1B, RPS10, RPS10-NUDT3, RPS11, RPS14, RPS15, RPS17, RPS19, RPS20, RPS21, RPS24, RPS25, RPS26, RPS27, RPS28, RPS29, RPS3, RPS4X, RPS6, RPS7, RPS8, RPS9, RPSA,
RPTOR, RPUSD2, RPUSD3, RRAGD, RRBP1, RRN3, RRN3P2, RRN3P3, RRP1, RRP15, RRP8, RRS1, RSAD1, RSBN1, RSF1, RSL1D1, RSPH14, RSPH3, RSPRY1, RSRC2, RSRP1, RTCA, RTF2, RTN3, RUBCN,
RUMY1, RUMY2, RUMY4, RUNDC1, RUNX1, RWDD2A, RWDD2B, RWDD3, RWDD4, S100A11, S100A13, S100A6, S100Z, S1PR1, S1PR4, SAAL1, SAC3D1, SACK1D, SACK1G, SAE1, SAFB2, SAGE1, SAMD12, SAMD12-AS1, SAMD4A,
SAMD8, SAMM50, SAMSN1, SAP30BP, SAR1B, SARNP, SASH3, SASS6, SAT1, SAXO2, SBDS, SC5D, SCAF8, SCARNA2, SCFD1, SCFD2, SCLT1, SCNM1, SCO1, SCRN3, SDCBP, SDF2, SDHAF1, SDHAF4, SDHAP1,
SDHAP2, SDHC, SDHD, SDR39U1, SEC11C, SEC13, SEC14L1, SEC22B, SEC23B, SEC23IP, SEC31A, SEC61A1, SECISBP2L, SELENOH, SELENOK, SELENOP, SELENOT, SELENOW, SELPLG, SEMA4C, SEMA6A, SEMA7A, SENP1, SENP2, SENP5,
SENP7, SEPHS2, SEPTIN11, SEPTIN6, SEPTIN7P2, SEPTIN7P9, SERF2-C15ORF63, SERGEF, SERHL2, SERINC3, SERP1, SERPINB8, SERPINB9, SERPINI1, SERTAD1, SESN1, SETD4, SETD5, SETDB1, SF3A1, SF3B1, SF3B2, SF3B3, SF3B5, SFMBT1,
SFPQ, SFT2D3, SFXN1, SGF29, SGSM3, SGTA, SH2D2A, SH2D3C, SH3BGR, SH3BGRL3, SH3GL1, SH3GLB1, SH3KBP1, SH3RF1, SHARPIN, SHF, SHLD1, SHMT1, SHQ1, SIAH2, SIGLEC6, SIGMAR1, SIKE1, SIL1, SINHCAF,
SIRT4, SIRT5, SIRT6, SIVA1, SKA1, SKA3, SKAP1, SKIC3, SKIL, SKP1, SKP2, SLA2, SLAMF7, SLAMF8, SLBP, SLC11A2, SLC12A2-DT, SLC13A3, SLC17A9, SLC19A2, SLC1A4, SLC1A5, SLC20A1, SLC25A11, SLC25A12,
SLC25A15, SLC25A16, SLC25A20, SLC25A21, SLC25A3, SLC25A30, SLC25A32, SLC25A37, SLC25A4, SLC25A40, SLC25A44, SLC25A45, SLC25A5, SLC25A5-AS1, SLC25A51, SLC25A6, SLC26A6, SLC2A3, SLC2A5, SLC2A8, SLC30A5, SLC30A6, SLC30A7, SLC30A9, SLC35A2,
SLC35A4, SLC35B3, SLC35B4, SLC35D1, SLC35E2A, SLC35E2B, SLC35F5, SLC35F6, SLC35G1, SLC36A1, SLC37A3, SLC38A10, SLC38A2, SLC38A6, SLC38A7, SLC38A9, SLC39A13, SLC39A8, SLC39A9, SLC3A2, SLC43A3, SLC4A2, SLC60A2, SLC61A1, SLC66A1,
SLC66A2, SLC68A1, SLC7A11, SLC7A6OS, SLC9A3-OT1, SLC9A9, SLC9B1, SLC9D1, SLCO4C1, SLF1, SLIRP, SLTM, SLX1A, SLX1A-SULT1A3, SLX1B, SLX1B-SULT1A4, SLX9, SMA4, SMAD3, SMAD4, SMAD5, SMAP1, SMAP2, SMARCA5, SMARCAL1,
SMARCB1, SMARCD2, SMARCE1, SMC1A, SMC3, SMC5, SMC6, SMCHD1, SMDT1, SMG1, SMG5, SMG7-AS1, SMG8, SMIM11, SMIM12, SMIM15, SMIM20, SMIM29, SMIM7, SMPD3, SMS, SMTN, SMU1, SMYD2, SNAI1,
SNAP29, SNAPC1, SNAPIN, SNAR-B1, SNAR-B2, SNAR-C1, SNAR-C2, SNAR-C3, SNAR-C4, SNAR-C5, SNAR-D, SNAR-G1, SNAR-G2, SNHG11, SNHG12, SNHG15, SNHG20, SNHG29, SNHG3, SNHG32, SNHG5, SNHG6, SNHG7, SNHG8, SNIP1,
SNORA13, SNORD110, SNORD17, SNORD49A, SNORD49B, SNORD76, SNRK, SNRNP25, SNRNP27, SNRNP40, SNRNP48, SNRNP70, SNRPA1, SNRPB2, SNRPE, SNU13, SNURF, SNX10, SNX11, SNX13, SNX14, SNX16, SNX17, SNX18, SNX19,
SNX20, SNX32, SNX4, SNX5, SNX9, SOAT1, SOCS2, SOCS4, SOD1, SOD2, SOSTDC1, SOX4, SOX9, SP100, SP110, SP140, SP140L, SP3, SPA17, SPAG1, SPAG16, SPAG4, SPAG5, SPAG5-AS1, SPAG7,
SPAG8, SPATA17, SPATA24, SPATA2L, SPATA33, SPATA4, SPATC1, SPATS2, SPCS1, SPDYC, SPDYE2, SPDYE2B, SPDYE3, SPDYE8, SPECC1L, SPG11, SPHK2, SPI1, SPIN2B, SPIN3, SPMIP4, SPNS3, SPPL2B, SPPL3, SPRY4,
SPRYD4, SPRYD7, SPTLC1, SPTLC2, SPTSSA, SPTY2D1, SQLE, SRBD1, SREK1IP1, SRF, SRFBP1, SRGAP2B, SRGN, SRM, SRP19, SRP54, SRPRA, SRRM1, SRRM2, SRRT, SRSF10, SRSF11, SRSF6, SRSF7, SRSF9,
SRXN1, SS18, SS18L1, SS18L2, SSB, SSBP1, SSBP2, SSBP4, SSH2, SSNA1, SSR1, SSR3, SSRP1, SSTR2, SSU72, SSX1, SSX2IP, ST6GALNAC1, ST7-AS1, STAG2, STAG3L1, STAG3L2, STAG3L3, STAG3L4, STAM2,
STAMBP, STAP1, STARD10, STARD3NL, STARD5, STAT1, STAT2, STAT3, STAU1, STEAP1, STEAP2, STEEP1, STIL, STIP1, STK11, STK16, STK17B, STK35, STK36, STK38L, STK4, STK40, STMN1, STMP1, STOML1,
STRADA, STX18, STXBP3, STXBP4, STYK1, STYX, STYXL1, SUB1, SUCLG1, SUGT1, SUMF1, SUMF2, SUMO3, SUPT16H, SUPT4H1, SUPT5H, SUPT6H, SURF2, SURF4, SURF6, SUV39H2, SUZ12, SVIP, SWT1, SYAP1,
SYN1, SYNGR4, SYNRG, SYP, SYS1, SYS1-DBNDD2, SYTL1, SYVN1, SZT2, TAB1, TADA1, TADA3, TAF11, TAF13, TAF15, TAF1A, TAF1C, TAF4B, TAF5, TAF6L, TAF8, TAF9B, TAGAP, TAGLN2, TAMM41,
TANK, TAPBPL, TARBP2, TARDBP, TARS1, TATDN3, TAX1BP1, TBC1D10C, TBC1D12, TBC1D13, TBC1D14, TBC1D15, TBC1D17, TBC1D19, TBC1D23, TBC1D3, TBC1D31, TBC1D3B, TBC1D3C, TBC1D3F, TBC1D3G, TBC1D3H, TBC1D5, TBC1D9B, TBCA,
TBCC, TBCCD1, TBCD, TBCE, TBCEL, TBL2, TBP, TBX1, TBXAS1, TCAF1, TCAF2, TCAIM, TCEA1, TCEAL8, TCEANC, TCERG1, TCF25, TCHP, TCIRG1, TCP10L3, TCP11L1, TCP11L2, TCTA, TCTN1, TCTN3,
TDG, TDRD3, TDRKH, TECPR2, TECR, TEDC2, TEKT4P2, TENT2, TERF2, TERF2IP, TERT, TESMIN, TET1, TET2, TEX10, TEX30, TEX9, TFAP4, TFB1M, TFDP1, TFG, TFR2, TFRC, TGDS, TGFB1,
TGFB2, TGIF2, TGS1, THADA, THAP1, THAP5, THAP6, THAP7, THAP9, THEM6, THOC1, THOC2, THSD1P1, THUMPD3, THYN1, TIAM1, TICAM1, TICAM2, TIFA, TIGD5, TIMCC, TIMM10B, TIMM13, TIMM17A, TIMM17B,
TIMM29, TIMM8B, TIMM9, TIMMDC1, TIMP1, TINF2, TIPIN, TJAP1, TK1, TK2, TKFC, TLCD1, TLE3, TLE4, TLN1, TLNRD1, TLR6, TLR7, TM2D2, TM7SF2, TM9SF1, TM9SF3, TM9SF4, TMA16, TMC6,
TMC8, TMCO6, TMED10, TMED2, TMED7, TMED7-TICAM2, TMEM101, TMEM106A, TMEM107, TMEM109, TMEM116, TMEM120A, TMEM123, TMEM126A, TMEM134, TMEM135, TMEM138, TMEM143, TMEM147, TMEM14A, TMEM14B, TMEM156, TMEM161A, TMEM161B, TMEM167A,
TMEM167B, TMEM170A, TMEM179B, TMEM18, TMEM184C, TMEM198, TMEM198B, TMEM208, TMEM214, TMEM217, TMEM219, TMEM222, TMEM230, TMEM231, TMEM234, TMEM243, TMEM250, TMEM256, TMEM256-PLSCR3, TMEM260, TMEM267, TMEM277P, TMEM33, TMEM35B, TMEM39B,
TMEM41A, TMEM41B, TMEM45A, TMEM52, TMEM59, TMEM62, TMEM67, TMEM79, TMEM87A, TMEM91, TMEM97, TMOD3, TMPO, TMSB10, TMT1A, TMTC3, TMX1, TNFAIP1, TNFAIP3, TNFAIP8, TNFRSF10A, TNFRSF10A-DT, TNFRSF10B, TNFRSF12A, TNFRSF13C,
TNFRSF14, TNFRSF17, TNFRSF18, TNFRSF8, TNFSF10, TNFSF13, TNFSF4, TNFSF8, TNFSF9, TNPO2, TOB2, TOMM20, TOMM22, TOMM34, TOMM5, TOMM6, TOMM7, TOMM70, TOP2A, TOPORS, TOR1A, TOR1AIP1, TOR1AIP2, TOR1B, TOX4,
TP53, TP53BP1, TP53BP2, TP53INP2, TP53RK, TPBG, TPD52, TPD52L2, TPGS2, TPK1, TPP1, TPRKB, TPX2, TRADD, TRAF1, TRAF3, TRAF5, TRAF6, TRAFD1, TRAK2, TRAM1, TRAP1, TRAPPC11, TRAPPC13, TRAPPC2,
TRAPPC2L, TRAPPC4, TRAPPC5, TRAPPC6B, TRERF1, TRIAP1, TRIM2, TRIM22, TRIM24, TRIM25, TRIM37, TRIM41, TRIM44, TRIM56, TRIM59, TRIM7, TRIP4, TRIP6, TRIR, TRIT1, TRMT10C, TRMT1L, TRMT2A, TRMT6, TRMT61B,
TRNAU1AP, TRNT1, TROAP, TRPC4AP, TRPM7, TRPV3, TRUB1, TRUB2, TSC1, TSC22D4, TSEN15, TSEN2, TSG101, TSHZ1, TSHZ2, TSLIG3A, TSLIG3B, TSN, TSPAN12, TSPAN3, TSPAN31, TSPAN4, TSPOAP1, TSPYL6, TSR3,
TST, TSTD1, TTC1, TTC14, TTC21A, TTC27, TTC28, TTC3, TTC31, TTC32, TTC39C, TTC4, TTC5, TTC9C, TTI1, TTI2, TTK, TTLL4, TTLL7, TUBA1A, TUBA1C, TUBB2A, TUBD1, TUBGCP5, TUBGCP6,
TULP3, TUT1, TVP23B, TWSG1, TXLNA, TXLNB, TXNDC12, TXNDC16, TXNDC17, TXNDC9, TXNIP, TXNL1, TXNRD2, TYMSOS, TYSND1, TYW1B, TYW2, TYW3, U2AF1, U2AF2, UAP1, UBA1, UBA2, UBA52, UBA6,
UBA6-DT, UBAC2-AS1, UBALD1, UBASH3A, UBB, UBE2A, UBE2B, UBE2D1, UBE2D2, UBE2D4, UBE2E3, UBE2F, UBE2F-SCLY, UBE2G1, UBE2H, UBE2I, UBE2K, UBE2L3, UBE2Q2P2, UBE2T, UBE2V2, UBE3D, UBE4A, UBFD1, UBL3,
UBL5, UBL7, UBLCP1, UBOX5, UBQLN1, UBQLN2, UBR1, UBR3, UBR4, UBR7, UBTF, UBXN2A, UBXN2B, UBXN4, UBXN7, UCHL1, UCHL3, UFD1, UFSP2, UGGT2, UIMC1, ULK3, ULK4, UMODL1, UNC45A,
UNC50, UNC79, UNC93B1, UNK, UPF2, UPP1, UQCC2, UQCRB, UQCRC2, UQCRFS1, UQCRH, UQCRQ, URB2, URGCP, URM1, UROD, UROS, USO1, USP14, USP15, USP16, USP34, USP39, USP6NL, USP8,
USP9X, UTP11, UTP14A, UTP15, UTP18, UTP23, UTP25, UTP6, UTS2B, UXT, VAC14, VAMP1, VAMP4, VASP, VAV2, VCAM1, VCF1, VCL, VCP, VCPKMT, VDAC3, VEZF1, VGF, VIPR1, VIRMA,
VKORC1, VMA12, VMP1, VPS13C, VPS18, VPS25, VPS33A, VPS35L, VPS37A, VPS37B, VPS37C, VPS37D, VPS39, VPS41, VPS4B, VPS50, VPS51, VPS53, VPS72, VSIR, VTI1B, VTRNA1-1, VTRNA1-2, VTRNA2-1, WAC,
WASF2, WASH2P, WASH3P, WASH5P, WASH7P, WASHC1, WASHC2A, WASHC2C, WASHC2EP, WASHC4, WASHC5, WASL, WBP11, WDCP, WDFY1, WDHD1, WDPCP, WDR18, WDR24, WDR25, WDR27, WDR3, WDR33, WDR35, WDR36,
WDR37, WDR41, WDR43, WDR45B, WDR48, WDR53, WDR55, WDR6, WDR70, WDR74, WDR75, WDR76, WDR82, WDR83OS, WDR90, WDTC1, WEE1, WHAMMP2, WHAMMP3, WIPI2, WRAP53, WRAP73, WSB1, WTAP, WWOX,
XBP1, XIST, XKR9, XPO4, XPO5, XRCC1, XRCC4, XRCC5, XRCC6, XRN2, XRRA1, XTBD1, XYLB, YAE1, YBX3, YIF1A, YIPF1, YIPF2, YIPF3, YIPF4, YIPF5, YIPF6, YKT6, YLPM1, YOD1,
YPEL3, YPEL4, YTHDC1, YTHDC2, YTHDF2, YWHAB, YWHAEP7, YWHAH, YWHAZ, YY1, YY1AP1, ZBED11, ZBED5, ZBED8L, ZBP1, ZBTB1, ZBTB10, ZBTB14, ZBTB17, ZBTB25, ZBTB35, ZBTB37, ZBTB4, ZBTB40, ZBTB43,
ZBTB49, ZBTB5, ZC3H12A, ZC3H13, ZC3H3, ZC3H7B, ZC3HAV1, ZC3HAV1L, ZC3HC1, ZCCHC17, ZCCHC4, ZCCHC9, ZCWPW1, ZDBF2, ZDHHC17, ZDHHC2, ZDHHC23, ZDHHC4, ZDHHC5, ZDHHC7, ZEB1, ZEB1-AS1, ZER1, ZFAND3, ZFAND4,
ZFAND6, ZFP1, ZFP14, ZFP30, ZFP36, ZFP36L2, ZFP64, ZFP91, ZFP91-CNTF, ZFPL1, ZFYVE27, ZKSCAN1, ZKSCAN3, ZKSCAN5, ZKSCAN7, ZKSCAN8, ZMAT2, ZMPSTE24, ZMYM1, ZMYM5, ZMYND12, ZNF101, ZNF107, ZNF121, ZNF124,
ZNF136, ZNF138, ZNF143, ZNF148, ZNF165, ZNF169, ZNF17, ZNF174, ZNF181, ZNF195, ZNF197, ZNF20, ZNF211, ZNF217, ZNF219, ZNF225, ZNF226, ZNF227, ZNF23, ZNF230, ZNF234, ZNF239, ZNF248, ZNF25, ZNF253,
ZNF254, ZNF257, ZNF264, ZNF266, ZNF267, ZNF271P, ZNF273, ZNF280C, ZNF280D, ZNF282, ZNF284, ZNF286A, ZNF286B, ZNF296, ZNF30, ZNF300, ZNF302, ZNF304, ZNF317, ZNF324B, ZNF326, ZNF333, ZNF335, ZNF337, ZNF33B,
ZNF343, ZNF346, ZNF35, ZNF354B, ZNF394, ZNF396, ZNF397, ZNF408, ZNF410, ZNF414, ZNF419, ZNF425, ZNF426, ZNF429, ZNF43, ZNF430, ZNF432, ZNF436, ZNF438, ZNF44, ZNF441, ZNF442, ZNF443, ZNF445, ZNF45,
ZNF461, ZNF462, ZNF473, ZNF484, ZNF490, ZNF491, ZNF493, ZNF501, ZNF512, ZNF526, ZNF530, ZNF552, ZNF562, ZNF564, ZNF571, ZNF572, ZNF574, ZNF575, ZNF576, ZNF580, ZNF585B, ZNF593, ZNF594, ZNF596, ZNF599,
ZNF600, ZNF614, ZNF615, ZNF616, ZNF619, ZNF621, ZNF622, ZNF626, ZNF627, ZNF629, ZNF638, ZNF639, ZNF653, ZNF660, ZNF670, ZNF670-ZNF695, ZNF671, ZNF675, ZNF680, ZNF696, ZNF700, ZNF708, ZNF709, ZNF714, ZNF717,
ZNF726, ZNF737, ZNF738, ZNF74, ZNF761, ZNF770, ZNF776, ZNF780B, ZNF785, ZNF786, ZNF788P, ZNF791, ZNF792, ZNF799, ZNF805, ZNF814, ZNF815P, ZNF830, ZNF837, ZNF843, ZNF844, ZNF845, ZNF846, ZNF85, ZNF878,
ZNF92, ZNG1A, ZNG1B, ZNG1C, ZNG1E, ZNG1F, ZNRF2, ZRANB2, ZSCAN12, ZSCAN2, ZSCAN21, ZSCAN23, ZSCAN30, ZSCAN31, ZSCAN9, ZSWIM1, ZSWIM3, ZSWIM7, ZYG11B

Gene set: EP300 GM12878 hg19
